Organism: Candida tropicalis MYA-3404
Source: Gene Ontology annotations
Aspect: molecular function
Evidence codes: IEA electronic annotation

Genes annotated directly: enables, IEA (4):
- CTRG_00737
- CTRG_00755
- ULP1 (Ulp1p)
- ULP3 (SUMO protease)

Further genes annotated to more specific terms (4):
MCA1, GPI8, RIM13, LAP3

GO term: cysteine-type peptidase activity
Catalysis of the hydrolysis of peptide bonds in a polypeptide chain by a mechanism in which the sulfhydryl group of a cysteine residue at the active center acts as a nucleophile.
Identifier: GO:0008234
Parent terms: is a peptidase activity
Child terms with annotated genes: cysteine-type endopeptidase activity (4); deSUMOylase activity (3)
